microRNA set: common myeloid progenitor cell proliferation (GO:0035726)
Species: Mus musculus
Database: miEAA, GO Annotations indirect mature

microRNAs (28):
- mmu-miR-136-5p
- mmu-miR-24-3p
- mmu-miR-324-3p
- mmu-miR-344d-3p
- mmu-miR-344e-3p
- mmu-miR-369-3p
- mmu-miR-374b-5p
- mmu-miR-374c-5p
- mmu-miR-410-3p
- mmu-miR-466d-5p
- mmu-miR-466f
- mmu-miR-466f-5p
- mmu-miR-466h-5p
- mmu-miR-466i-5p
- mmu-miR-466j
- mmu-miR-466k
- mmu-miR-466l-5p
- mmu-miR-466m-5p
- mmu-miR-466n-5p
- mmu-miR-467e-5p
- mmu-miR-467h
- mmu-miR-511-3p
- mmu-miR-592-5p
- mmu-miR-669b-5p
- mmu-miR-669m-5p
- mmu-miR-669n
- mmu-miR-677-5p
- mmu-miR-9-5p
